Organism: Homo sapiens
Source: DSigDB
Evidence: kinase inhibitor profiling, Roche panel

Targets (2):
- GSK3A (glycogen synthase kinase 3 alpha): Ki 6.30957 nM
- GSK3B (glycogen synthase kinase 3 beta): Ki 3.98107 nM

Compound: Kinome_3357
